Organism: Homo sapiens
Source: ChEA3 tissue library, cervix
Content: genes co-expressed with the factor in samples of this tissue

Co-expressed genes (300):
MSX2, TAC1, SERTM1, EVX2, GEM, STC1, DACT1, MEDAG, NAP1L5, LIMS4, ZNF331, ADAMTS1, HAND2, C1QL2, FAM90A20, HOXA13, TRBVB, AC009237.2, NR4A2, RBM24, HSPB2, ASCL1, TWIST2, ATP2B3, NFIL3,
PLAAT5, MMP23A, RSPO2, PALLD, AC026369.1, CHRM2, RP11-72M10.4, B3GALNT2P1, CTTNBP2, RXFP1, TSHZ1, CALD1, NAALADL1, MITF, ZNF804A, THEM7P, FGF7, DIXDC1, TMEM252, MCHR1, TP53INP2, LRCH2, TCEAL5, NR2F2, CHSY1,
TRPA1, MYZAP, ADGRA2, NEFM, PTGER2, PBX1, GRIA3, PCDHGA3, PDGFD, COL21A1, CIDEA, BACE1, ADAM12, HOXD13, CRACD, ADCY8, GSC, PMEL, AXIN2, DPP4, XG, COL1A2, KLF3, NLGN1, ELFN1,
FIBIN, MKX, AKAP19, CYS1, VIM, FAM43A, MAP1B, RSPO1, TMEM132D, CSRNP3, RHOB, HMCN1, ST8SIA2, COL14A1, TIMP2, HS3ST5, GDF10, CTSK, ZCCHC14, GREM1, STXBP6, PDZRN3, ANKRD33, TMEM35A, MXRA5Y,
HYDIN2, ADGRL4, RP11-449I17.9, ALDH1A2, C1QTNF5, GNA14, TMEFF1, LRRC17, LRFN5, EVA1B, RP11-11A9.2, PWWP3B, SPOCK1, PRSS35, KERA, EPS8, PCDHGA12, CD248, CSDC2, EIF2AP4, GPAT4, RP11-848P1.7, SGIP1, MFAP5, HSD17B14,
PROX1, LUM, ASTN1, TMOD1, ANK2, AGTR1, CATSPERT, SFRP1, APPL2, DCAF12L2, COL24A1, SPATA18, MTCL3, NAP1L3, VGLL2, TACR3, GPNMB, NPR2, PCDHB7, SNAP91, HSPE1P26, BRINP1, POSTN, EFEMP2, ADRA1D,
MICAL1, PHYH, RCAN2, PLPP4, KANK2, RPS6KA2, SPOCK3, ADAMTS7, TSHZ3, PRR16, RP5-944M2.4, DACH1, BCHE, WT1, SPHKAP, SEC24D, STMN2, SPON2, ZIM2, HEPH, NDN, RP11-290I21.2, FAP, MSTN, FRZB,
GPRASP2, CFH, MMP2, RSPO3, FGF20, CORO2B, SGCD, CNTN5, AMOT, TSHB, TPST1, DOK5, STRADB, PCDHGB7, CTHRC1, RP11-578F21.10, CDO1, KIAA1755, MOXD1, TCEAL7, EDA2R, CLIP2, RP11-580P21.1, PCDH10, TENM4,
COL6A3, PCDHB5, TMSB15A, ZMAT4, PCDHGB4, LRRN1, DNAI3, GTF2A1L, BMERB1, SELENOP, IRS1, FAM162B, LHFPL3, PTN, COL6A6, HPSE2, PARVA, METTL24, ABCA10, PAMR1, TMEM204, DCN, PCDHA6, NFIX, STON1,
NMUR2, PROS1, USP9YP21, WNT2, KCNT2, HHIPL1, AC139085.2, VAT1L, CTSO, KRTAP17-1, RP11-90P16.1, SAMD14, CLIP3, RP11-578O24.2, ATP8B2, HMGN1P5, RP11-1396O13.22, RP11-241N4.2, RP11-68D16.2, ACSS3, SHISA4, PXK, KCND2, HOXD12, TMEM200A,
CLIC4, PRKG2, U66059.29, PCDHGA2, TEAD2, TEK, ALDH1A1, PTGES3P1, MFAP4, THY1, RHOQ, KCNK2, TCEAL2, FAM114A1, DPYSL3, RP11-49C9.2, DRAM1, TCF12, RP4-592A1.4, H2BW2, DIP2C, PRRX1, CNRIP1, PCDHB3, OLFML3,
CTD-3018O17.5, CTD-2027I19.2, PKIG, TMEM215, RP4-798A17.5, RP11-812E19.14, LRRTM3, PIGFP1, SHISAL1, COL6A1, FYCO1, SKOR2, GADD45G, CTSLP8, MMP16, METTL21C, EMILIN1, SH3D19, SLC7A8, METTL15P3, BCL2L10, GTF2IP4, SLC2A12, INSIG1, IL33

Transcription factor: FOXF1 (forkhead box F1)
